Organism: Homo sapiens
Source: miEAA, NPInter precursor

microRNAs (2):
hsa-mir-150, hsa-mir-210

microRNA set: RP5-901A4.1
